Compound: CRIZOTINIB
Species: Homo sapiens
Database: DGIdb

Targets (24):
- ABCB1 (ATP binding cassette subfamily B member 1): CIViC, PharmGKB
- ABL1 (ABL proto-oncogene 1, non-receptor tyrosine kinase): CGI
- ALK (ALK receptor tyrosine kinase): inhibitor; CGI, CIViC, COSMIC, CancerCommons, ChEMBL, DTC, DoCM, FDA, GuideToPharmacology, JAX-CKB, MyCancerGenome, MyCancerGenomeClinicalTrial, OncoKB, PharmGKB, TALC, TTD, TdgClinicalTrial
- AREG (amphiregulin): CIViC
- BRAF (B-Raf proto-oncogene, serine/threonine kinase): CGI
- EGFR (epidermal growth factor receptor): CIViC
- EML4 (EMAP like 4): inhibitor; ChEMBL, JAX-CKB
- ERBB2 (erb-b2 receptor tyrosine kinase 2): CGI
- HRAS (HRas proto-oncogene, GTPase): JAX-CKB
- IGF1R (insulin like growth factor 1 receptor): CIViC
- JAK2 (Janus kinase 2): JAX-CKB
- KEAP1 (kelch like ECH associated protein 1): JAX-CKB
- KIT (KIT proto-oncogene, receptor tyrosine kinase): JAX-CKB
- KRAS (KRas proto-oncogene, GTPase): CIViC
- MDM2 (MDM2 proto-oncogene): JAX-CKB
- MET (MET proto-oncogene, receptor tyrosine kinase): inhibitor; CGI, CIViC, COSMIC, ChEMBL, ClearityFoundationBiomarkers, DoCM, GuideToPharmacology, MyCancerGenome, MyCancerGenomeClinicalTrial, OncoKB, PharmGKB, TALC, TTD, TdgClinicalTrial
- NPM1 (nucleophosmin 1): inhibitor; ChEMBL
- NTRK1 (neurotrophic receptor tyrosine kinase 1): CGI, CIViC
- NTRK2 (neurotrophic receptor tyrosine kinase 2): CIViC
- NTRK3 (neurotrophic receptor tyrosine kinase 3): CIViC
- PIK3CA (phosphatidylinositol-4,5-bisphosphate 3-kinase catalytic subunit alpha): JAX-CKB
- PTPN12 (protein tyrosine phosphatase non-receptor type 12): CIViC
- ROS1 (ROS proto-oncogene 1, receptor tyrosine kinase): inhibitor; CGI, CIViC, CancerCommons, DoCM, FDA, JAX-CKB, MyCancerGenome, MyCancerGenomeClinicalTrial, OncoKB, PharmGKB, TALC, TTD
- TP53 (tumor protein p53): JAX-CKB
